# KDM2B (lysine demethylase 2B)

Organism: Homo sapiens
Source: TransmiR v3, literature

Repressed microRNAs (2):
- hsa-let-7b: feedback loop; A549;SK-MES-1, ChIP, Luciferase reporter assay; PMID 23001607, 25225797, 35580699
- hsa-mir-101: PMID 23001607, 28515962
